MP:0008083 decreased single-positive T cell number
Mus musculus, Enrichr library MGI Mammalian Phenotype 2017

Set type: genes associated with a phenotype

Genes (38):
Abl1, Aff1, Cbl, Cd247, Crlf2, Dock2, Dsg3, Elk4, Foxn1, Hax1, Hivep2, HLA-DQB1, Il15ra, Il2rg, Il7, Jak3, Lck, Lcp2, Mcl1, Myb, Nfkb1, Pknox1, Pnp, Ppp3cb, Prkdc,
Ptcra, Ptpn2, Ptprc, Rasgrp1, Rfx5, Rhoh, Runx1, Sell, Spns2, Themis, Vav1, Xrcc6, Zfp335
